GO term: adult behavior
Species: Gallus gallus
Database: Gene Ontology annotations
Description: Behavior in a fully developed and mature organism.
Identifier: GO:0030534
Synonyms: adult behavioral response to stimulus; adult behaviour; adult behavioural response to stimulus
Parent terms: is a behavior
Child terms with annotated genes: adult feeding behavior (5); adult locomotory behavior (7); behavioral response to nicotine (5); behavioral response to cocaine (1); behavioral response to ethanol (2)
Aspect: biological process
Evidence codes: IBA biological aspect of ancestor; IEA electronic annotation

Genes annotated directly (5):
- CNTNAP2 (contactin associated protein 2): involved in, IEA
- NRXN1 (neurexin 1): involved in, IBA
- NRXN3 (neurexin 3): involved in, IBA
- SHANK2 (SH3 and multiple ankyrin repeat domains 2): involved in, IEA
- SLC1A1 (solute carrier family 1 member 1): involved in, IEA

Further genes annotated to more specific terms (20):
- EN1 (engrailed homeobox 1)
- CARTPT (CART prepropeptide)
- CHRNB2 (cholinergic receptor nicotinic beta 2 subunit)
- CRHBP (corticotropin releasing hormone binding protein)
- SEZ6L (seizure related 6 homolog like)
- CHRNA6 (cholinergic receptor nicotinic alpha 6 subunit)
- LOC100859819 (cocaine- and amphetamine-regulated transcript protein-like)
- DRD3 (dopamine receptor D3)
- GHSR (growth hormone secretagogue receptor)
- PUM1 (pumilio RNA binding family member 1)
- PCK1 (phosphoenolpyruvate carboxykinase 1)
- PARK7 (Parkinsonism associated deglycase)
- INPP5F (inositol polyphosphate-5-phosphatase F)
- AGRP (agouti related neuropeptide)
- CHRNA5 (cholinergic receptor nicotinic alpha 5 subunit)
- BTBD9 (BTB domain containing 9)
- CHRNA3 (cholinergic receptor nicotinic alpha 3 subunit)
- CHRNA4 (cholinergic receptor nicotinic alpha 4 subunit)
- PAFAH1B1 (platelet activating factor acetylhydrolase 1b regulatory subunit 1)
- DBH (dopamine beta-hydroxylase)
